# MeCP1 complex

Organism: Homo sapiens
Source: Harmonizome dataset CORUM Protein Complexes
Set type: protein complex
Association: protein-protein complex associations from curated complexes
Measurement: association by literature curation

Genes (9):
- RBBP4 (RB binding protein 4, chromatin remodeling factor)
- MBD2 (methyl-CpG binding domain protein 2)
- HDAC1 (histone deacetylase 1)
- HDAC2 (histone deacetylase 2)
- MBD3 (methyl-CpG binding domain protein 3)
- CHD4 (chromodomain helicase DNA binding protein 4)
- RBBP7 (RB binding protein 7, chromatin remodeling factor)
- MTA2 (metastasis associated 1 family member 2)
- GATAD2B (GATA zinc finger domain containing 2B)

Link: http://mips.helmholtz-muenchen.de/genre/proj/corum/complexdetails.html?id=62
